Organism: Mus musculus
Source: Mouse Genome Informatics, Mammalian Phenotype annotations of single-gene genotypes

Genes whose perturbation gives this phenotype (24):
- Akap3 (A kinase anchor protein 3): Akap3<em1Hqi>/Akap3<em1Hqi> PMID:31969357
- Akap4 (A kinase anchor protein 4): Akap4<tm1Eddy>/Y PMID:12167408; Akap4<em1Hqi>/Y PMID:31969357; Akap4<em1Bbw>/Y PMID:38050179
- Bbs7 (Bardet-Biedl syndrome 7): Bbs7<tm1Vcs>/Bbs7<tm1Vcs> PMID:23572516
- Cabyr (calcium binding tyrosine phosphorylation regulated): Cabyr<em1Osb>/Cabyr<em1Osb> PMID:27802166
- Ccdc183 (coiled-coil domain containing 183): Ccdc183<em1Osb>/Ccdc183<em1Osb> PMID:37882665
- Cep72 (centrosomal protein 72): Cep72<em1Lmgg>/Cep72<em1Lmgg> PMID:36277211
- Cfap44 (cilia and flagella associated protein 44): Cfap44<em1Pfr>/Cfap44<em1Pfr> PMID:29449551
- Cfap69 (cilia and flagella associated protein 69): Cfap69<tm1b(KOMP)Wtsi>/Cfap69<tm1b(KOMP)Wtsi> PMID:29606301
- Dnah2 (dynein, axonemal, heavy chain 2): Dnah2<em1(IMPC)Tcp>/Dnah2<em1(IMPC)Tcp> PMID:33968937
- Dpy19l2 (dpy-19 like 2): Dpy19l2<tm1Lex>/Dpy19l2<tm1Lex> PMID:22764053
- Eno4 (enolase 4): Eno4<Gt(RRF299)Byg>/Eno4<Gt(RRF299)Byg> PMID:23446454
- Gpx4 (glutathione peroxidase 4): Gpx4<tm3Marc>/Gpx4<tm3Marc> PMID:19417079
- Mtmr14 (myotubularin related protein 14): Mtmr14<tm1Ckq>/Mtmr14<tm1Ckq> PMID:30412589
- Ppp1cc (protein phosphatase 1 catalytic subunit gamma): Ppp1cc<tm1Var>/Ppp1cc<tm1Var> PMID:17301292
- Qrich2 (glutamine rich 2): Qrich2<em1Xdz>/Qrich2<em1Xdz> PMID:30683861
- Septin4 (septin 4): Septin4<tm1Hs>/Septin4<tm1Hs> PMID:15737931
- Spag4 (sperm associated antigen 4): Spag4<tm1(KOMP)Mbp>/Spag4<tm1(KOMP)Mbp> PMID:29663073
- Spag6l (sperm associated antigen 6-like): Spag6l<tm1Jfs>/Spag6l<tm1Jfs> PMID:12167721
- swm2: swm2/swm2 PMID:16920728
- Tex44 (testis expressed 44): Tex44<em1Sbbx>/Tex44<em1Sbbx> PMID:38750428
- Tssk4 (testis-specific serine kinase 4): Tssk4<tm1.1Lgyu>/Tssk4<tm1.1Lgyu> PMID:25361759
- Ttc21a (tetratricopeptide repeat domain 21A): Ttc21a<em1Fzh>/Ttc21a<em1Fzh> PMID:30929735
- Ttc29 (tetratricopeptide repeat domain 29): Ttc29<em1Fzh>/Ttc29<em1Fzh> PMID:31735294
- Ttll9 (tubulin tyrosine ligase-like family, member 9): Ttll9<tm1Seto>/Ttll9<tm1Seto> PMID:27257088

Further genes annotated to more specific terms (24):
Fbxo24, Ct55, Mns1, Spag17, Lrrc46, Rsph6a, Fsip2, Irgc, Cfap119, Lztfl1, Ccdc159, Ccdc38, Agbl5, Neurl1a, Ube2b, Tekt4, Dynlt2b, Cfap47, Dnali1, Spef2, Dnah8, repro2, Arl2bp, Tmem232

Phenotype: abnormal sperm principal piece morphology
any structural anomaly in the segment of the sperm flagellum where the mitochondrial sheath ends and the outer dense fibers (ODFs) associated with outer axonemal doublets 3 and 8 are replaced by the 2 longitudinal columns of the fibrous sheath (FS) which run the length of the principal piece and are stabilized by circumferential ribs; the principal piece makes up ~2/3 of the length of the sperm flagellum and is defined by the presence of the FS and of only 7 (rather than 9) ODFs which taper and then terminate near the distal end of the principal piece
Identifier: MP:0009836
Parent terms: is a abnormal sperm flagellum morphology
Child terms with annotated genes: abnormal sperm fibrous sheath morphology (35)
